Organism: Homo sapiens
Source: Harmonizome dataset DisGeNET Gene-Disease Associations
Set type: disease
Association: gene-disease associations curated from genetic association studies
Measurement: genetic association by data aggregation from genome-wide association and other genetic association studies

Genes (51):
- IL21 (interleukin 21)
- CRK (CRK proto-oncogene, adaptor protein)
- BCHE (butyrylcholinesterase)
- CEACAM7 (CEA cell adhesion molecule 7)
- SOD1 (superoxide dismutase 1)
- AHR (aryl hydrocarbon receptor)
- STAT3 (signal transducer and activator of transcription 3)
- GRAP2 (GRB2 related adaptor protein 2)
- CTNNB1 (catenin beta 1)
- TP53 (tumor protein p53)
- EPHB2 (EPH receptor B2)
- FZD4 (frizzled class receptor 4)
- CD82 (CD82 molecule)
- PSG2 (pregnancy specific beta-1-glycoprotein 2)
- IL18 (interleukin 18)
- SYP (synaptophysin)
- MMP7 (matrix metallopeptidase 7)
- CD38 (CD38 molecule)
- NDP (norrin cystine knot growth factor NDP)
- NLRP3 (NLR family pyrin domain containing 3)
- OAT (ornithine aminotransferase)
- AIMP2 (aminoacyl tRNA synthetase complex interacting multifunctional protein 2)
- MAPK1 (mitogen-activated protein kinase 1)
- C9 (complement C9)
- POLDIP2 (DNA polymerase delta interacting protein 2)
- LRP5 (LDL receptor related protein 5)
- KIR2DL1 (killer cell immunoglobulin like receptor, two Ig domains and long cytoplasmic tail 1)
- TSPAN12 (tetraspanin 12)
- RNF19A (ring finger protein 19A, RBR E3 ubiquitin protein ligase)
- IL22 (interleukin 22)
- REM1 (RRAD and GEM like GTPase 1)
- HMCES (5-hydroxymethylcytosine binding, ES cell specific)
- EFHC2 (EF-hand domain containing 2)
- APOE (apolipoprotein E)
- GCG (glucagon)
- BNIP3 (BCL2 interacting protein 3)
- MAPK8 (mitogen-activated protein kinase 8)
- KRAS (KRas proto-oncogene, GTPase)
- CEACAM5 (CEA cell adhesion molecule 5)
- MAOB (monoamine oxidase B)
- MAOA (monoamine oxidase A)
- MAPK14 (mitogen-activated protein kinase 14)
- MMP9 (matrix metallopeptidase 9)
- PLAU (plasminogen activator, urokinase)
- AHSA1 (activator of HSP90 ATPase activity 1)
- IGF1 (insulin like growth factor 1)
- CMAS (cytidine monophosphate N-acetylneuraminic acid synthetase)
- PRSS23 (serine protease 23)
- CD59 (CD59 molecule (CD59 blood group))
- CEACAM3 (CEA cell adhesion molecule 3)
- AGT (angiotensinogen)

Set: Norrie Disease
Norrie disease (ND) is a rare X-linked genetic vitreoretinal condition characterized by abnormal retinal development with congenital blindness. Common associated manifestations include sensorineural hearing loss and developmental delay, intellectual disability and/or behavioral disorders. (Orphanet Rare Disease Ontology, Orphanet_649)
Link: https://www.disgenet.org/browser/0/1/0/C0266526
